# embryonic/larval tracheal dorsal trunk

Organism: Drosophila melanogaster
Source: FlyBase phenotype annotations (phenotypic class, or the anatomical structure affected)

The main airway of the larval/embryonic tracheal system, linking its metameric units and spanning the length of the animal from the anterior spiracle in the prothoracic segment to the posterior spiracle in A8 on the same side. There are two per larva, left and right.

Genes whose perturbation gives this phenotype (130):
- 2L0028: 2L0028<2L0028> (somatic clone) PMID:17603107
- 2L0058: 2L0058<2L0058> PMID:17603107
- 2L0128: 2L0128<2L0128> (somatic clone) PMID:17603107
- 2L0196: 2L0196<2L0196> (somatic clone) PMID:17603107
- 2L0372: 2L0372<2L0372> (somatic clone) PMID:17603107
- 2L0439: 2L0439<2L0439> (somatic clone) PMID:17603107
- 2L0445: 2L0445<2L0445> (somatic clone) PMID:17603107
- 2L1506: 2L1506<2L1506> (somatic clone) PMID:17603107
- 2L1687: 2L1687<2L1687> (somatic clone) PMID:17603107
- 2L1693: 2L1693<2L1693> (somatic clone) PMID:17603107
- 2L2181: 2L2181<2L2181> (somatic clone) PMID:17603107
- 2L2676: 2L2676<2L2676> (somatic clone) PMID:17603107
- 2L2769: 2L2769<2L2769> (somatic clone) PMID:17603107
- 2L3090: 2L3090<2L3090> (somatic clone) PMID:17603107
- 2L3179: 2L3179<2L3179> (somatic clone) PMID:17603107
- 2L3191: 2L3191<2L3191> (somatic clone) PMID:17603107
- 2L3696: 2L3696<2L3696> (somatic clone) PMID:17603107
- 2L3707: 2L3707<2L3707> (somatic clone) PMID:17603107
- 2L3910: 2L3910<2L3910> (somatic clone) PMID:17603107
- 2L4333: 2L4333<2L4333> (somatic clone) PMID:17603107
- 2L4771: 2L4771<2L4771> (somatic clone) PMID:17603107
- aop (anterior open): aop<O199> PMID:23444354
- apn (apnoia): apn<1> (second instar larval stage) PMID:30645584; apn<43> (second instar larval stage) PMID:30892787
- arm (armadillo): arm<4> PMID:14597571; arm<4> PMID:11003842; arm<4> PMID:8598294; 3 more
- Atpalpha (Na pump alpha subunit): Atpα<DTS1R2> PMID:19455355; Atpα<LNFS> (embryonic stage 16) PMID:30967427
- awd (abnormal wing discs): awd<j2A4> PMID:20516215
- balloon: balloon<1448> PMID:21750678
- Blimp-1 (Blimp-1): Blimp-1<KG09531> (embryonic stage 17) PMID:26836303
- bnl (branchless): bnl<00857> PMID:12034756
- Btk (Bruton tyrosine kinase): Btk<k05610> (embryonic stage 17) PMID:26836303
- btl (breathless): btl<dev1> PMID:22375049; btl<H82Δ3> PMID:20516215
- Catsup (Catecholamines up): Catsup<26> PMID:17585895
- Chc (Clathrin heavy chain): Chc<1> PMID:20935638
- chico (chico): chico<flp147E> PMID:10887083
- cincher: cincher<773> PMID:21750678
- constricted: constricted<960> PMID:21750678
- conv (convoluted): conv<k06507b> PMID:10887083
- corset: corset<897> PMID:21750678
- crok (crooked): crok<KG06053a> PMID:20570942
- csw (corkscrew): csw<lf> (germline clone, maternal effect) PMID:11014820
- DAAM (Dishevelled Associated Activator of Morphogenesis): DAAM<Ex68> (embryonic stage 17) PMID:26836303
- dap (dacapo): dap<4> PMID:10887083; dap<04454> PMID:10887083
- deltaCOP (Coat Protein (coatomer) delta): δCOP<KG07426> PMID:18398480
- dpy (dumpy): dpy<olvR> (embryonic stage) PMID:37872795
- dsb (debris buster): dsb<ko> (first instar larval stage) PMID:28821389
- dsh (dishevelled): dsh<1> PMID:19956736; dsh<3> (germline clone) PMID:11003840
- ed (echinoid): ed<unspecified> (germline clone, rescuable maternal effect) PMID:20730906; ed<F72> (germline clone, rescuable maternal effect) PMID:20730906
- Egfr (Epidermal growth factor receptor): Egfr<f7> PMID:9409686; Egfr<f4> PMID:9409686
- Eogt (EGF-domain O-GlcNAc transferase): Eogt<Δ7.4> PMID:22158438
- esg (escargot): esg<G66> PMID:10887083
- eya (eyes absent): eya<cli-IID> PMID:11076678
- fand (fandango): fand<P218> (embryonic stage) PMID:28087625; fand<H124> (embryonic stage) PMID:28087625
- fj (four-jointed): fj<d1> PMID:19956736
- form3 (formin 3): form3<Em31>
- gammaCOP (Coat Protein (coatomer) gamma): γCOP<Δ114> PMID:18398480; γCOP<10> PMID:18802472; γCOP<S057302> PMID:18398480
- Gasp (gasp): Gasp<d02290> (embryonic stage) PMID:23826295
- GckIII (Germinal centre kinase III): GckIII<wheezy-770> PMID:21750678
- Girdin (girdin): Girdin<unspecified> (germline clone) PMID:25968313
- hb (hunchback): hb<8> PMID:10970878; hb<15> PMID:10970878
- hh (hedgehog): hh<8> PMID:11290298
- InR (Insulin-like receptor): InR<574> (somatic clone, third instar larval stage) PMID:30735663
- kkv (krotzkopf verkehrt): kkv<483> PMID:21750678; kkv<1> (embryonic stage 17) PMID:26836303; kkv<404> (somatic clone, third instar larval stage) PMID:29309404; 5 more
- knk (knickkopf): knk<ex59> PMID:10887083; knk<1359> PMID:21750678; knk<1348> PMID:21750678; 4 more
- kune (kune-kune): kune<C309> PMID:20407131
- Lac (Lachesin): Lac<k11012b> PMID:10887083
- Mcr (Macroglobulin complement-related): Mcr<K103> PMID:24496626
- Mipp1 (Multiple inositol polyphosphate phosphatase 1): Mipp1<KO> PMID:26628373
- missing-parts (missing parts): missing-parts<AG33> PMID:21750678
- Mmp1 (Matrix metalloproteinase 1): Mmp1<2> PMID:20513443; Mmp1<2> PMID:12530966; Mmp1<unspecified> PMID:12530966; 1 more
- mmy (mummy): mmy<IK63> PMID:16368930; mmy<unspecified> PMID:16277981; mmy<k13717b> PMID:10887083; 1 more
- N (Notch): N<l1N-ts1> PMID:10498681
- nej (nejire): nej<3> PMID:10075933
- Np (Notopleural): Np<P6> (embryonic stage) PMID:37872795
- nrv2 (nervana 2): nrv2<k04223> PMID:10887083
- nst (nesthocker): nst<16923> (germline clone) PMID:22375049
- obst-A (obstructor-A): obst-A<Δ1> (embryonic stage) PMID:23826295
- pasi1 (pasiflora 1): pasi1<Δ> PMID:26329602
- pck (pickel): pck<EA97> PMID:10887083; pck<VE896> PMID:10887083; pck<G0012> PMID:16431371; 1 more
- peb (pebbled): peb<1142> PMID:10694415; peb<hnt-1> PMID:10694415
- pio (piopio): pio<5M> (embryonic stage) PMID:37872795; pio<17C> (embryonic stage) PMID:37872795
- ple (pale): ple<2> PMID:17585895
- pnt (pointed): pnt<Δ88> PMID:20516215
- por (porcupine): por<PB16> (germline clone) PMID:11003840
- Pu (Punch): Pu<K5-2> PMID:17585895; Pu<Z22> PMID:17585895; Pu<rAA17> PMID:17585895
- put (punt): put<135> PMID:30185423
- pyd (polychaetoid): pyd<AZ63> PMID:21750678; pyd<PA14> PMID:21750678
- Rab9 (Rab9): Rab9<199> PMID:23322046; Rab9<56> PMID:23322046
- rho (rhomboid): rho<unspecified> PMID:9310322; rho<PΔ5> PMID:10079360
- rib (ribbon): rib<1> PMID:11532922
- rtv (retroactive): rtv<11> (embryonic stage 16) PMID:16339194; rtv<11> (embryonic stage 15) PMID:16339194
- S (Star): S<IIN> PMID:15511644
- salm (spalt major): salm<3> PMID:8681802; salm<hs.PK> PMID:8681802; salm<16> PMID:8681802; 1 more
- sano (serrano): sano<KO3> PMID:19956736
- Sec23 (Secretory 23): Sec23<9G> (embryonic stage 17) PMID:20520821
- Sec24CD (Secretory 24CD): Sec24CD<IP> (embryonic stage 17) PMID:20520821; Sec24CD<G200> PMID:22446736
- serp (serpentine): serp<e02821> PMID:16431371
- sfl (sulfateless): sfl<03844> PMID:10433902
- sgl (sugarless): sgl<08310> PMID:10433902
- shg (shotgun): shg<E17B> PMID:8598294; shg<10469> PMID:8598294; shg<2> PMID:8598294; 2 more
- shi (shibire): shi<1> (heat sensitive) PMID:20935638
- short-round: short-round<1695> PMID:21750678; short-round<1103> PMID:21750678
- sinu (sinuous): sinu<06524> PMID:10887083
- small-potatoes: small-potatoes<1166> PMID:21750678; small-potatoes<1694> PMID:21750678; small-potatoes<1113> PMID:21750678
- sog (short gastrulation): sog<YP01> PMID:9409686; sog<YH02> PMID:9409686
- sqh (spaghetti squash): sqh<AX3> PMID:19956736
- sr (stripe): sr<G11> PMID:12453464
- Src42A (Src oncogene at 42A): Src42A<26-1> (embryonic stage 16) PMID:30967427; Src42A<myri> (embryonic stage) PMID:18305002; Src42A<26-1> (embryonic stage) PMID:22446736; 1 more
- steeple (steeple): steeple<A187> PMID:21750678
- Taldo (Transaldolase): tal<pri-3> (embryonic stage 17) PMID:26836303
- Tb (Tubby): Tb<1> PMID:20513443
- tin (tinman): tin<EC40> PMID:11076678
- tnc (tenectin): tnc<13c> PMID:22876194
- Tsf2 (Transferrin 2): Tsf2<ex234> PMID:20935638
- ttk (tramtrack): ttk<D2-50> PMID:17881489
- twi (twist): twi<1> PMID:11076678
- tyn (trynity): tyn<1> (late embryonic stage) PMID:30576352; tyn<2> (late embryonic stage) PMID:30576352
- udt (undicht): udt<Δ> (embryonic stage) PMID:30726744; udt<f03018> (embryonic stage) PMID:30726744
- uif (uninflatable): uif<2B7> PMID:19818339
- vari (varicose): vari<2L3215> PMID:17603107; vari<2L1623> PMID:17603107; vari<03953b> PMID:10887083
- verm (vermiform): verm<KG07819> (embryonic stage 16) PMID:16431370; verm<KG07819> PMID:16431371
- Vha13 (Vacuolar H[+] ATPase 13kD subunit): Vha13<cnj-356> PMID:21750678
- Vha26 (Vacuolar H[+]-ATPase 26kD subunit): Vha26<okg-696> PMID:21750678
- Vhl (von Hippel-Lindau): Vhl<1> PMID:20516215
- Vps35 (Vacuolar protein sorting 35): Vps35<1> PMID:23322046
- vvl (ventral veins lacking): vvl<dfr-E82> (embryonic stage) PMID:7588073; vvl<GA3> (embryonic stage) PMID:7588073; vvl<Zm> (embryonic stage) PMID:7588073
- wash (washout): wash<Δ185> PMID:23322046
- wb (wing blister): wb<k05612> PMID:10189378; wb<HG10> PMID:10189378
- wg (wingless): wg<l-12> (heat sensitive) PMID:11003842
- wun (wunen): wun<unspecified> PMID:22675212
- zfh1 (Zn finger homeodomain 1): zfh1<75.26> PMID:11076678; zfh1<65.34> PMID:11076678

Identifier: FBbt:00000212
Synonyms: larval dorsal longitudinal trunk; larval dorsal trunk; larval DT; larval great lateral trunk
Parent terms: is a embryonic/larval tracheal section; is a primary tracheal branch
